Set: intermediate stratum of r4Tr
Species: Mus musculus (genes given as human orthologs)
Database: Harmonizome dataset Allen Brain Atlas Adult Mouse Brain Tissue Gene Expression Profiles
Set type: tissue
Association: gene-tissue associations by differential expression of gene across tissues
Measurement: gene expression by in situ hybridization

High expression (466):
TMEM81, SPDYA, PHF6, CHAT, CYB5R2, ZMYM1, TMEM86B, ADAM23, PIGO, TREX2, ERAL1, ZGRF1, DIS3, GMPR, GTPBP3, SFTPC, MUC5B, RECQL, TTI2, ACAD11, POMT1, DSC1, CELSR2, LRRC61, PEDS1,
WDR7, PPL, JAKMIP2, ORC1, UBR1, MS4A5, KNOP1, CMPK2, FERMT3, CDX4, PPIG, TMEM87A, N4BP2, TRADD, TMEM102, APMAP, P2RY2, SEC14L4, RNASEH2C, RRN3, GPR107, CEP290, BATF, GLRX, ARL4C,
PIAS4, MUTYH, FMO3, PMS2, KLHL6, FBLN7, QTRT2, ABCB9, TMEM207, LSM3, NSD1, TYW2, GLIS2, PHOX2B, CCDC9B, TRAPPC12, ERMP1, SAXO6, EPC2, FAM120B, MRPL46, RAD1, TMEM25, DDX59, RADX,
SIMC1, FCHSD2, INO80D, KLHL40, NDUFA9, SLC27A2, ZC3HC1, NFS1, RASIP1, MOGS, CEP250, MSANTD1, VSX1, EPHB2, TEX30, GEMIN8, KLK7, HSPB2, SCAMP1, RWDD1, KLF8, ARHGAP9, C3orf62, CRYGN, PFN3,
MED28, ARB2A, VIPR2, SENP5, RPGRIP1L, CCDC85B, MEP1B, RAMAC, GLS2, ITGA9, C1orf159, MARCHF5, TMEM126B, TSKS, CPVL, SDF2, PRIMPOL, PROSER1, MIEN1, ENAH, BRICD5, SCRN2, NUDT5, ZNF566, ZNF449,
POLRMT, MRPS2, GPC2, KRT13, THEM6, FDXR, SCN4A, CENPL, SEM1, UBE2R2, SERPINE1, PARP2, SLA2, HTRA4, DIAPH1, MRPL47, SAP30L, SEC31A, BTBD2, MRGPRF, DMRT3, TATDN1, EXOC3L1, RNF113A, UPK3BL1,
SALL2, GANC, ITGA2, BET1L, SMAD6, MAPK8IP1, IL13RA2, ASAH2, SMIM19, PUS7L, PHOSPHO1, ANKRD29, RBAK, BEND6, TM2D1, RUVBL2, KCNQ4, AMER1, COQ10A, C6orf47, ARL14EP, LMTK1, ARHGEF18, ERCC5, TRIM72,
ELMOD2, NOL9, NEK9, OR13G1, ATP23, EPM2A, PDRG1, RPP30, KCNRG, SURF2, GGA3, MEGF11, EIF2AK1, PARVA, EP400, BUD23, CCDC198, CD109, PGAP4, STAR, MOB2, ARHGAP15, OOEP, TRAF1, TMEM260,
YEATS2, EPRS1, NDUFS6, PAQR9, OR4C3, LSG1, SPATA21, HOXC10, KRT25, DPCD, LOC390937, LRP12, PRMT1, TNNI1, SSBP1, SCAPER, TSEN15, MRM1, SHISAL2B, SIX6, UBE2M, PTCD2, BABAM1, EIF1AD, DQX1,
TTK, SLC25A25, TYW1, PSMD6, SYNCRIP, CACNG2, ANKRD16, HGSNAT, ZBTB25, TGM1, RGP1, CCDC110, PCSK7, AARS1, ZNF502, FES, S1PR2, DDX52, EID3, MAGEA11, MTREX, HIKESHI, PTP4A1, SGCA, THRSP,
GSTM3, PWWP2B, BCL2, GPN1, GZMH, SEC23IP, LRRC75B, SF3B4, FBXO5, LYSMD1, DIPK1B, STAM, EBAG9, MTIF3, GORAB, NIF3L1, PPP2R2A, PRCP, CPA2, BLVRA, ZDHHC1, SLC45A4, GEM, CYP2U1, PAIP2B,
ARL14EPL, RABGEF1, VAMP8, VCPIP1, SLC38A9, BCAS1, AKTIP, ASXL2, ASB13, SKP1, BRI3, CNNM2, C1orf216, ORC5, VAX2, AGPS, ABCA1, FTSJ1, CLMB, ZNF654, B3GALT5, HDX, HAS3, SLIRP, WDR5B,
PAQR7, TMEM14A, IL40, NIPA1, EDEM3, CHPF, MPHOSPH9, LRRC26, MRPL3, DCUN1D4, NOP14, CAND1, RIPK1, C9orf50, TAB3, VPS41, FSAF1, MFSD8, KIF3B, PLCD4, TIMM10, BCHE, PEMT, E2F6, CCDC68,
ZNF354B, NABP1, TNK2, NAALADL1, PLAU, C5orf47, MRPL22, NCDN, YTHDF3, SCAMP2, SMIM1, COX6B1, MTM1, CD300C, FBXO7, NXPE3, PGS1, CA1, LMOD2, ZDHHC3, TIGD3, ADAMTS14, MAP3K13, MPLKIP, PLBD2,
TTC33, CALR, NOL12, PKN3, PC, WASHC3, CDK2AP1, HEXIM2, UBL3, HMGXB4, TIMM9, MRGPRX1, IMPA1, AOC2, DCAF10, THNSL1, GPSM1, LAMA5, DAB2, GLRB, RND1, DTWD2, FKBP2, CYREN, CLEC4A,
ING3, NPAS3, DOK3, ADAMTSL3, TTLL1, CHD6, TCAIM, KHK, POLG2, ABCC10, POC5, DDX51, ATP5MF, ARMC3, UIMC1, USP33, TPRA1, GULP1, CYP27B1, EIF1AX, POLR1F, FLNC, HPD, SOWAHD, TBC1D2B,
CCDC87, NIPBL, TARS2, MRPL54, SRP54, PSTK, ANGEL1, NHLRC2, SS18L2, ATP6V1B1, HJURP, KLK14, PARD6A, MED20, IFFO1, XKR6, EPB41L3, CTSE, LGI3, PEX6, HCCS, HAT1, PARD3B, CCDC186, NUP54,
FBXO40, ERBB3, EVPL, SAMM50, TBC1D2, EEF2, CRYGB, PIGB, LIPF, CAT, MRPL12, FBXO33, AP1M1, ERI2, NAP1L4, CDK8, UFD1, VTA1, TRPV6, SLC7A2, FLT4, WDFY2, APLP1, ZDHHC20, LPCAT2,
SAR1B, RFK, ATP5F1C, SNIP1, G6PC3, NOD1, DDX21, KCNJ1, TMEM231, UBE2V2, EML4, CEP152, TPD52L3, TMEM213, GLRA4, WDR81

Low expression (356):
TBC1D21, LCN10, C1QTNF2, CD19, SPNS3, COL8A2, FXYD1, SUCLG2, LRRK2, UNC5D, ZDHHC23, TOM1, VAX1, OSBPL3, NPFF, KDM6A, FANCB, ZNF551, LCN6, TMEM119, COL8A1, GASK1B, SLC25A38, NECAP2, TXN2,
DNAH2, TMEM95, PCDHGA6, CLDN4, CSHL1, UHRF1, AEBP1, C16orf96, ARL4A, NFKBIL1, FOS, TCP11L2, ACKR2, TAF6, FER1L5, FCER1G, ANO2, UBE2Z, FSD2, DAPL1, TMEM179B, TRAF4, TRPC7, ZNF354A, STARD7,
PRR14, HOXB1, RGL3, LRRIQ4, OR4K2, RBBP8, SLC25A35, COMMD3-BMI1, GLCE, SMTNL2, BTNL2, IFI44L, OR52I2, VWA3A, POU5F1, TMEM164, C3AR1, CCR8, FRMPD2, HK3, CRIP1, ACTL9, DNMT3L, DEFB116, FOXF2,
SLC39A1, KRT39, SLC25A18, MYOD1, PNLIPRP2, UNK, GLDC, CIMIP6, OSGEP, NOS3, EPOR, STOML3, OSR1, FANCC, OTUD6A, CPNE2, HOOK1, UGGT2, PPIE, GPR161, DUSP2, HSPA12B, FAM181B, DOCK5, DXO,
OR11L1, TOR3A, MPZL3, BNIP2, NEK8, NOX4, TSPAN10, MYOM3, SH3BP2, PRG2, IL16, OR10C1, ZC3H6, TTLL6, SEMA3G, IYD, FJX1, PPIC, KLRB1, RBFOX2, ICAM2, LOC100129924, CCN1, C9orf43, ACTL7B,
MARVELD1, SNRNP40, MRGPRX4, PBXIP1, RPP25, GTF3C4, GMNC, SYT1, SEL1L3, RAMP2, CBX7, FSHR, NEMP2, GATA3, EPHA2, RGMA, SEMA3B, DNASE1L3, RBM4B, LURAP1, CD300E, KCNG3, ZNF778, FBXL16, TREM1,
LHFPL1, PLA1A, CDC42EP4, TWSG1, STUM, MYO1E, CBY1, NEURL2, BEX4, CYYR1, LYSMD3, MAOB, SLC14A2, CCDC71L, OCIAD2, CD79A, LAX1, GRB7, MCM3, FANCL, ID3, CFAP44, DENND10, RGS8, SLC66A2,
IFNE, KANK3, RAB21, ASTN1, WDR86, DRD1, C10orf71, LAMA4, PGK2, STON1, MSX1, KLF4, ZNF641, TRAT1, SERGEF, MAJIN, RBM39, NDST1, TMEM168, AP5B1, NUMBL, TRPV4, SRSF11, ALG3, PCDHGA7,
C10orf53, GZMA, NSMCE4A, TBC1D1, CYP4F12, SAP30BP, PTCRA, THEMIS, AUTS2, SLCO2A1, SNX33, BPIFA3, SOX4, SLC46A2, SLC1A3, PPP1R10, MCFD2, RTCB, SLC12A7, GPR146, GOLGA2, NLRP12, SYTL4, OPN3, GPR142,
ADAM10, EDN1, PCCA, CPNE5, ALOXE3, CEMIP, SULF2, AMELY, TMEM237, SURF6, VSTM4, RTP2, GBP5, RHOBTB2, SYT8, LYG1, FAT4, PIM1, PLAC1, ITGA1, COL9A2, FAM110D, LOC152586, SLC2A13, CLEC18B,
NT5DC3, ZMYM3, NCOR1, KL, PROX1, CNTNAP3, PCOLCE, C1QC, ARGLU1, IL10RB, TRMT9B, RAG1, SLC6A16, ZPLD1, GARIN1B, PHYH, ZDHHC11, CDH11, SMAD2, TMEM161B, DMBT1, GABRG3, CCND1, OR56A3, PPP1R16A,
F3, FGF6, GPAT2, NPY, PLIN2, OR5J2, CABP2, SESTD1, CDON, PCDHGC3, TMEM38A, FOXD1, MSR1, TMEM154, DNAI3, SMTN, SUSD5, FKRP, RAB5C, GRIK5, RASSF1, RCVRN, SLC6A20, OR5I1, KIF24,
TOM1L1, MAP3K19, CLCN1, RNF183, SCN3B, CXCL17, ARHGAP42, RCN1, SMAGP, HIPK2, ZNF346, MDM4, TP73, TNFSF4, EMC2, LGR6, BRPF3, CCL25, SLC26A11, LPAR5, KIRREL2, LHFPL2, PPP6R2, ADAMTS8, SLC47A1,
KDM2A, TULP3, SPINK8, IL34, SLC4A11, CNOT6L, GDF1, ID2, SAR1A, FAM217A, ZC3H12B, HMGCR, SYNPO, ARPC2, KRT15, ALDH1A1, LGSN, VPS13B, IGFBP4, PLA2G3, NEUROG2, SEPTIN5, LINGO2, FERRY3, ARMC12,
CXCL14, SLC6A6, GPR26, PRRC1, PDE7B, ZNF865
